Transcription factor: TfIIA-L (Transcription factor IIA L) (part 3 of 3)
Species: Drosophila melanogaster
Database: TFLink, small- and large-scale evidence

Targets, continued:
MKP-4, Mkp3, Mkrn1, Mks1, Mlc-c, mld, mld-RA, mldr, mle, Mlf, Mlh1, mlt, Mmp1, Mmp1-RC, Mmp1-RD, Mmp2, Mms19, mms4, mmy, mnb, mnd, mnd-RE, MnM, Mnn1, Mnr,
Mnt, Mo25, Mob2, Mob4, Moca-cyp, Mocs1, Mocs2A, Mocs2B, mod, mod(mdg4), modSP, Moe, moi, mol, mon2, Mondo, moody, mop, mor, mora, morgue, Mos, Mov10, Mp, MP1,
Mpc1, Mpcp2, Mpi, Mpp6, Mppe, Mps1, mre11, mRF1, MRG15, MrgBP, Mrgn1, mri, mrj, mrn, MRP, Mrp4, Mrp5, mRpL1, mRpL10, mRpL11, mRpL12, mRpL13, mRpL15, mRpL16, mRpL17,
mRpL18, mRpL19, mRpL2, mRpL2-RA, mRpL20, mRpL21, mRpL22, mRpL23, mRpL27, mRpL27-RA, mRpL3, mRpL30, mRpL32, mRpL33, mRpL34, mRpL37, mRpL38, mRpL4, mRpL40, mRpL41, mRpL42, mRpL43, mRpL45, mRpL47, mRpL48,
mRpL49, mRpL50, mRpL52, mRpL53, mRpL54, mRpL55, mRpL9, mRpS10, mRpS11, mRpS14, mRpS16, mRpS17, mRpS18A, mRpS18B, mRpS18C, mRpS21, mRpS22, mRpS23, mRpS25, mRpS26, mRpS28, mRpS29, mRpS30, mRpS31, mRpS33,
mRpS35, mRpS5, mRpS6, mRpS7, Mrtf, Mrtf-RC, mrva, ms(3)K81, MSBP, msd1, Msh6, msi, msi-RB, msk, msl-1, msl-2, msl-3, msn, Msp300, msps, MsrA, mst, Mst36Fa, Mst36Fa-RA, Mst85C,
Mt2, MTA1-like, Mtap, Mtch, mtd, mTerf3, MTF-1, mtgo, mth, Mthfs, mthl1, mthl10, mthl14, mthl2, mthl3, mthl5, mthl7, mthl9, Mtl, mtm, Mtmr6, MtnA, MtnD, MtnE, Mgtor,
Mtp, Mtpalpha, MTPAP, Mtpbeta, Mtr4, mts, mtsh, mtSSB, mTTF, mtTFB1, mub, muc, mud, Mul1, Mur11Da, mura, mura-RC, mus101, mus101-RA, mus201, mus301, mus302, mus304, mus312, mus81,
muskelin, Muted, mv, Mvb12, Mvd, Mvl, mxc, mxc-RA, mxt, Myb, Mybbp1A, Myc, Myd88, myo, Myo28B1, Myo31DF, Myo61F, MYPT-75D, mys, N, Naa15-16, Naa20A, Naa30A, Naa40, Naa60,
Naa80, Naam, Nab2, nac, Nacalpha, nAChRalpha3, nAChRalpha7, nAChRbeta3, NaCP60E, nAcRbeta-21C-RB, Nadk1a, Nadk1b, Nadk2, Nadsyn, Nagk, Naglu, Nak, NANS, Nap1, NaPi-III, Naprt, NAT1, Naus, Naxd, Naxe,
Nbr, nbs, NC2alpha, NC2alpha-RA, NC2beta, Nca, Ncc69, ncd, nclb, ncm, Ncoa6, Nct, ND-13B, ND-15, ND-18, ND-19, ND-20, ND-23, ND-24, ND-30, ND-39, ND-49, ND-51, ND-75, ND-ACP,
ND-AGGG, ND-B12, ND-B14.5A, ND-B14.5B, ND-B14.7, ND-B15, ND-B16.6, ND-B17, ND-B18, ND-B22, ND-B8, ND-MLRQ, ND-MNLL, ND-MWFE, ND-PDSW, ND-SGDH, Ndae1, Ndc1, Ndc80, Ndf, Ndfip, NdufA3, NdufV3, neb, Neb-cGP,
nebu, Nedd4, Nedd8, nej, Nelf-A, NELF-B, Nelf-E, Nemp, nemy, Neos, Nep1, Nep7, Nepl16, Nepl4, Nepl8, nero, nes, nesd, net, NetA, NetB, neur, Nf-YA, Nf-YB, Nf-YC,
Nf1, NFAT, Nhe1, Nhe2, Nhe3, NHP2, NijA, NijB, NimC3, Nin, ninaG, NiPp1, Nipped-A, Nipped-B, Nipsnap, nito, NK7.1, NKAIN, nkd, NLaz, Nle, Nlp, nmd, Nmd3, Nmda1,
Nmdar1, Nmdmc, nmdyn-D6, nmdyn-D7, Nmnat, nmo, Nmt, Nnf1a, Nnf1b, Nnk, Noa36, noc, Noc1, nocte, nod, noi, nolo, nom, Non1, Non2, nonA, nonA-l, nonC, Nop17l, nop5,
Nop56, Nop60B, nopo, Nopp140, nord, nord-RA, norpA, Nost, not, Not1, Not1-RE, Not10, Not11, Not3, Np, Npc1a, Npc2a, Npc2b, Npc2e, Nph, Npl4, Nplp2, Nprl2, Nprl3, Nrg,
nrm, Nrt, nrv1, nrv2, nrv3, Nrx-1, Nrx-IV, Ns1, Ns2, Ns3, NSD, Nse1, Nse4, Nsf2, nsl1, nSMase, Nsun2, Nsun5, Nt5a, Nt5b, Nt5c, Ntan1, ntc, Ntf-2, Ntf-2r,
Ntmt, NTPase, NtR, NtR-RA, Nuak, nub, Nubpl, NUCB1, nudC, nudE, nuf, nuf-RB, Nuf2, Nufip, Nufip-RA, Nulp1, numb, Nup107, Nup153, Nup154, Nup160, Nup188, Nup205, Nup214, Nup35,
Nup358, Nup37, Nup43, Nup44A, Nup50, Nup54, Nup58, Nup62, Nup75, Nup93-1, Nup93-2, Nup98-96, Nurf-38, nwk, nwk-RA, Nxf3, nxf4, Nxt1, O-fut1, oaf, Oat, Oatp30B, Oatp30B-RC, Oatp74D, obe,
Obp47b, Obp93a, oc, ocm, Ocrl, Oda, Odj, Oga, Ogdh, Ogg1, ogre, olf186-M, olf413, Oli, omd, ome, opa, Opa1, opa1-like-RA, Opbp, opm, Optix, Or67b, Orai, orb,
orb-RA, orb-RD, orb2, Orc1, Orc2, Orc3, Orc4, Orc5, Orc6, Orcokinin, Orct, Orct2, ORF1, orion, ORMDL, osa, Osbp, Oseg1, osi, osp, Ost48, OstDelta, Ostgamma, Ote, otk,
otk2, otp, out, ova, ox, OXA1L, Oxp, oxt, oys, p115, p120ctn, p120ctn-RA, p130CAS, p130CAS-RA, p190, p24-1, P32, p38a, p38b, p47, p53, P58IPK, P5CDh1, P5cr, P5cr-2,
p8, Pa1, pAbp, Pabp2, pad, Paf-AHalpha, Paics, pain, Paip1, Paip2, Pak, Pak3, Pal1, pall, pan, PAN2, PAN3, Panx, papi, PAPLA1, Papss, Papss-RD, Papst2, par-1, par-6,
Parg, Paris, park, parvin, pasha, pasha-RA, pasi1, pasi2, Pask, Past1, Past1-RB, Pat1, path, Patj, Patr-1, Patronin, Patsas, pav, Pax, Pax-RF, Pbgs, pbl, Pbp49, Pbp95, Pc,
PCB, Pcf11, Pcf11-RA, pch2, PCID2, Pcif1, pck, pck-RC, Pcl, pcm, Pcmt, PCNA, pcs, pcx, Pcyt1, PDCD-5, Pdcd4, Pde11, Pde6, Pde8, Pde9, pdgy, Pdha, Pdhb, Pdi,
Pdk, Pdk1, pdm3, Pdp, Pdp1, pds5, Pdss2, Pdxk, PDZ-GEF, peb, Pef, peg, PEK, pelo, Pen, pen-2, peng, Pep, Pepck, pes, Pex1, Pex10, Pex11, Pex11c, Pex12,
Pex13, Pex14, Pex16, Pex19, Pex2, Pex23, Pex3, Pex5, Pex6, Pez, Pez-RA, Pfas, Pfdn1, Pfdn2, Pfdn4, Pfdn5, Pfdn6, Pfrx, Pfrx-RA, Pgant1, pgant10, Pgant3, Pgant35A, Pgant5, Pgant6,
Pgant7, Pgant9, PGAP2, PGAP5, Pgd, Pgi, Pgk, Pglym78, Pgm2a, PGRP-LA, PGRP-LB, PGRP-LC, PGRP-LE, PGRP-LF, ph-d, ph-d-RB, ph-p, PH4alphaEFB, Phae1, Phb1, Phb2, PheRS-m, Phf5a, Phf7, PhKgamma,
PhKgamma-RA, pho, Phs, phtf, PI31, Pi3K59F, Pi3K68D, Pi4KIIalpha, Pi4KIIalpha-RB, Pi4KIIIalpha, pic, PICK1, pico, Picot, pie, Piezo, Pif1, Pif1A, Pif1B, PIG-A, PIG-B, PIG-C, PIG-F, PIG-G, PIG-H,
PIG-M, PIG-N, PIG-O, PIG-P, PIG-Q, PIG-T, PIG-U, PIG-Wa, PIG-Wb, PIG-X, PIG-Z, pigeon, pigs, Pih1D1, pim, Pink1, Pino, pins, pinta, PIP4K, pippin, pira, pirk, Pis, Pisd,
pit, pita, Pits, Pitslre, piwi, pk, Pk92B-RC, Pka-C1, Pka-C3, Pka-R1, Pka-R2, pkaap, Pkc98E, Pkn, Plap, Plc21C, Pld3, Pldn, Plekhm1, PlexA, plexA-RB, PlexB, Pli, pll, Plod,
Plp, plu, plum, plx, PMCA, PMP34, Pms2, pn, png, Pngl, PNKP, Pnn, PNPase, pnr, pnt, pnut, PNUTS, Poc1, pod1, poe, Pof, PolA1, DNApol-epsilon, DNApol-epsilon-RA, PolA2, PolD1, PolD3,
POLDIP2, PolE1, PolE2, PolE4, PolG2, PolH, PolI, polo, PolQ, Polr1A, Polr1B, Polr1C, Polr1D, Polr1E, Polr1F, Polr1H, Polr2A, Polr2C, Polr2D, Polr2E, Polr2F, Polr2G, Polr2H, Polr2I, Polr2J,
Polr2K, Polr2L, Polr2M, Polr3A, Polr3B, Polr3C, Polr3D, Polr3E, Polr3G, Polr3I, Polr3K, PolrMT, polybromo, polybromo-RA, PolZ1, PolZ2, Pomp, pon, Pop1, Pop2, Pop4, Pop5, porin, POSH, Poxm,
Pp1-87B, Pp1alpha-96A, Pp2A-29B, PP2A-B'-RC, PP2A-B'-RK, Pp2B-14D, PP2C, Pp2C1, Pp4-19C, Ppa, ppan, Ppat-Dpck, Ppcdc, Ppcs, PpD3, Pph13, ppk29, ppk5, ppl, Ppn, PPO3, Ppox, PPP1R15, PPP4R2r, pps,
pps-RA, Ppt1, Ppt2, PpV, PQBP-1-RA, PQBP1, pr, prage, PRAS40, Prat, prd, prd1, pre-mod(mdg4)-AA, pre-mod(mdg4)-AB, pre-mod(mdg4)-AD, pre-mod(mdg4)-AE, pre-mod(mdg4)-B, pre-mod(mdg4)-C, pre-mod(mdg4)-E, pre-mod(mdg4)-G, pre-mod(mdg4)-H, pre-mod(mdg4)-I, pre-mod(mdg4)-J, pre-mod(mdg4)-K, pre-mod(mdg4)-L,
pre-mod(mdg4)-N, pre-mod(mdg4)-O, pre-mod(mdg4)-P, pre-mod(mdg4)-T, pre-mod(mdg4)-U, pre-mod(mdg4)-V, pre-mod(mdg4)-W, pre-mod(mdg4)-X, pre-mod(mdg4)-Y, pre-mod(mdg4)-Z, prel, Prestin, Prestin-RA, prg, Prim2, primo-1, Prip, PRL-1, prod, prominin-like, pros, Prosalpha3, Prosalpha4, Prosalpha5, Prosalpha6,
Prosalpha7, Prosap, Prosbeta1, Prosbeta2R2, Prosbeta3, Prosbeta5, Prosbeta6, Prosbeta7, Prp16, Prp19, Prp3, Prp31, Prp38, Prp40, Prp4k, Prp5, Prp6, Prp8, Prps, Prtl99C, prtp, Prx2, Prx3, Prx4, Prx5,
Prx6005-RA, Prx6a, Prx6b, Prx6c, ps, ps-RK, Psa, Psa-RA, Psa-RC, Psc, Psf1, Psf2, Psf3, PsGEF, Psi, PSMG1, psq, Pss, pst, pst-RE, ptc, Pten, pths, Ptip, PTP-ER,
Ptp10D, Ptp4E, Ptp4E-RC, Ptp52F, Ptp61F, Ptp69D, Ptp99A, Ptpmeg, Ptpmeg2, Ptth, Ptx1, Pu, puc, puf, pug, pum, puml, Pur-alpha, Pus1, Pus10, Pus7, put, put-RA, Pvf2, Pvf3,
Pvr, Pvr-RA, Pvr-RF, px, px-RC, pxb, Pxn, PXo, Pxt, pyd, pyd-RJ, pyd3, pygo, PyK, Pym, pyr, Pyroxd1, pyx, pyx-RA, pzg, QIL1, qkr54B, qkr58E-1, qkr58E-2, qkr58E-3,
qless, qm, qsm, Qsox1, qtc, r, r-l, r2d2, Rab1, Rab10, Rab11, Rab11-RB, Rab14, Rab18, Rab2, Rab21, Rab21-RC, Rab23, Rab26, Rab27, Rab30, Rab32, Rab35, Rab39, Rab4,
Rab4-RB, Rab40, Rab5, Rab6, Rab7, Rab8, Rab8-RA, Rabex-5, RabGGTa, RabGGTb, RabX1, RabX6, Rac1, Rac2, Rack1, Rad17, Rad17-RA, rad201, Rad23, rad50, Rad51D, Rae1, RAF2, RagA-B, RagC-D,
Rala, RalGPS, Ran, Ranbp16, Ranbp21, RanBP3, RanBPM, RanGAP, Rap1, Rap2l, RapGAP1, raptor, raptor-RA, ras, Ras64B, RasGAP1, raskol, rasp, Rassf, RASSF8, Rat1, rau, Ravus, raw, rb,
Rb97D, Rbbp5, Rbcn-3A, Rbcn-3B, Rbf, Rbf2, Rbfox1, Rbm13, Rbp1, Rbp1-like, Rbp2-RB, Rbpn-5, Rbsn-5, Rca1, Rcc1, Rcd-1, Rcd2, Rcd4, Rcd5, Rchy1, rdgA, rdgB, rdgBbeta, rdgC, Rdh1,
rdo, rdo-RA, rdog, rdx, Reck, RecQ4, RecQ4-RA, RecQ5, RecQ5-RB, red, ReepA, ReepB, Reepl1, Ref1, REG, Reg-2, Reg-5, Regnase-1, regucalcin, regucalcin-RD, Rel, Remo, rempA, Reph, repo,
Reps, rept, REPTOR, REPTOR-BP, retinin, retm, retn, Rev1, Rexo5, RfC3, RfC38, RfC4, RFeSP, Rfk, Rfx, Rfx-RA, rg, Rgk1, Rgl, rgn, rgr, rgr-RA, Rh4, Rh5, Rhau,
rhea, rhea-RA, Rheb, rhi, rho, rho-4, rho-7, Rho1, RhoBTB, RhoGAP100F, RhoGAP15B, RhoGAP15B-RB, RhoGAP18B, RhoGAP18B-RD, RhoGAP19D, RhoGAP1A, RhoGAP54D, RhoGAP68F, RhoGAP71E, RhoGAP92B, RhoGAP93B, RhoGAPp190, RhoGDI, RhoGEF2, RhoGEF2-RD,
RhoGEF3, RhoGEF4, RhoL, RhoU, Ric, ric8a, Rich, rictor, Rif1, Rift, rig, Rilpl, Rim2, rin, ringer, Rint1, RIOK2, Rip11, Ripalpha, Rlip, RluA-1, Rm62, Rme-8, Rme-8-RA, RN-tre,
RNASEK, RNaseX25, RNaseZ, Rnb, Rnf11, Rnf146, RNF220, rngo, rnh1, rno, Rnp4F, RnpS1, RnrL, RnrS, ro, robl, robls54B, robo-RB, robo1, robo2, Roc1a, Roc2, rod, Roe1, rogdi,
roh, Rok, rols, Root, Rop, roq, rost, row, RPA1, RPA2, RPA3, Rpe, Rph, Rpi, rpk, rpk-RA, RpL10, RpL10Ab, RpL11, RpL12, RpL13, RpL13A, RpL14, RpL15, RpL15-RB,
RpL17, RpL18, RpL18A, RpL19, RpL21, RpL22, RpL23, RpL23A, RpL24, RpL24-like, RpL26, RpL27, RpL27A, RpL28, RpL29, RpL3, RpL30, RpL31, RpL32, RpL34a, RpL34b, RpL35, RpL35-RA, RpL35A, RpL36,
RpL36A, RpL37-1, RpL38, RpL39, RpL4, RpL40, RpL41, RpL5, RpL6, RpL7, RpL7-like, RpL7A, RpL8, RpL9, RpLP0, RpLP0-like, RpLP1, RpLP2, Rpn1, Rpn10, Rpn11, Rpn12, Rpn13, Rpn2, Rpn3,
Rpn5, Rpn6, Rpn7, Rpn8, Rpn9, Rpp14a, Rpp20, Rpp21, Rpp25, Rpp30, rpr, RpS10a, RpS10b, RpS11, RpS12, RpS13, RpS14a, RpS14b, RpS15, RpS15Aa, RpS15Ab, RpS16, RpS17, RpS18, RpS19a,
RpS19b, RpS2, RpS20, RpS21, RpS23, RpS24, RpS25, RpS26, RpS27, RpS27A, RpS28a, RpS28b, RpS29, RpS3, RpS30, RpS3A, RpS4, RpS5a, RpS6, RpS7, RpS8, RpS9, Rpt1, Rpt2, Rpt3,
Rpt3R, Rpt4, Rpt4-RA, Rpt5, Rpt6, Rpt6R, Rrp1, Rrp4, Rrp4-RA, Rrp40, Rrp42, Rrp45, Rrp46, Rrp47, Rrp5, Rrp6, Rrp6-RB, Rs1, Rsbp15, Rsf1, Rsph1, rst, rswl, Rtc1, RtcB,
rtet, Rtf1, RtGEF, Rtnl1, Rtnl1-RD, Rtnl2, rtv, Rubicon, rudhira, rumi, rump, rush, rut, rux, RYBP, S, S1P, S2P, S6k, S6kII, S6KL, SA2, Sac1, Saf-B, Saf6,
Saf6-RA, SAK, salm, salr, sals, Sam-S, SamDC, Samtor, Samuel, sano, Sans, Sap-r, Sap130, Sap30, Sap47, Sar1, Sara, Sarm, Sas-4, Sas-6, Sas10, sav, sax, sax-RA, sax-RB,
sba, Sbat, sbb, Sbds, Sbf, sbm, Sbp2, sbr, Sc2, Sc2-RA, SC35, SC35-RB, sca, scaf, scaf6, SCaMC, Scamp, SCAP, SCAR, SCAR-RA, scat, scb, SCCRO3, SCCRO4, Sce,
sced, scf, Scgalpha, Scgbeta, schlank, Scm, scny, SCOT, Scox, Scp2, ScpX, Scr, scra, scramb1, scramb2, scrib, scrt, Scsalpha1, Scsalpha2, ScsbetaA, ScsbetaG, scu, scyl, sd, sda,
Sdb, Sdc, Sdhaf3, SdhB, SdhBL, SdhC, SdhD, sdk, sdt, sdt-RB, sea, Sec13, Sec15, Sec16, Sec20, Sec22, Sec23, sec24-RA, Sec24AB, Sec24CD, Sec3, Sec31, Sec6, Sec61alpha, Sec61beta,
Sec61gamma, Sec63, Sec71, Sec8, Secp43, SecS, sei, Seipin, sel, SelG, SelR, SelT, Sem1, Sema1a, Sema1b, Sema2a, Sema2b, Sema5c, senju, sens-2, Sep4-RG, Sep5-RB, Septin1, Septin4, Septin5,
Ser, SERCA, Serinc, SerT, sesB, Sesn, Set, Set1, Set2, Set8, Setd3, Setx, sev, SF1, SF1-RA, SF2, Sf3a1, Sf3a2, Sf3b1, Sf3b2, Sf3b3, Sf3b6, sfl, Sfmbt, Sfp24F,
Sfp26Ad, Sfxn1-3, Sfxn2, Sgf11, Sgf29, sgg, sgl, sgll, Sgs3, Sgt, Sgt1, Sh3beta, SH3PX1, shams, Shark, Shawn, Shc, shd, shep, shf, shg, shi, Shmt, shn, shn-RC,
shot, shps, shrb, Shrm, shtd, shu, shv, sicily, sick, side-II, side-V, side-VII, SIDL, sif, Sik3, Sil1, sima, simj, Sin-RC, Sin1, Sin3A, sina, sinu, sip2, sip2-RC,
sip2-RD, sip3, Sirt1, Sirt2, Sirt4, Sirt7, Sirup, siz, SK, Sk2, skd, Ski6, SKIP, skl, Skp2, SkpA, SkpB, skpB-RA, sktl, sky, sl, Slbp, Slc45-1, SLC5A11, Sld5,
sle, slgA, Slh, sli, Slik, slim, Slip1, SLIRP1, SLIRP2, sll, Slmap, slmb, slmo, slo, sloth2, slp1, slp2, Slu7, slv, slx1, sm, SmB, SMC1, SMC2, SMC3,
SMC5, SMC6, SmD1, SmD2, SmD3, SmE, SmF, smg, Smg5, Smg6, smid, Smn, smo, Smox, smp-30, Smr, Sms, SMSr, Smu1, Smurf, Smyd3, Smyd4-4, Smyd5, sn, snama,
Snap24, Snap29, Snapin, snf, SNF4Agamma, sni, Snm1, sno, Snoo, Snoo-RD, Snp, snRNP-U1-70K, snRNP-U1-C, SNRPG, sns, sns-RA, Snx1, Snx16, Snx21, Snx27, Snx3, Snx6, snz, so, Sobp,
Socs16D, Socs16D-RA, Socs36E, Sod1, Sod2, Sodh2, sofe, sog, sol, solo, Son, sordd1, Sos, soti, sowah, Sox102F, Sox14, Sox15, Sox21a, Sox21b, SoxN, SP1029, sp3, spag, SPARC,
spartin, spas, Spase12, Spase22-23, Spase25, Spc105R, Spc105R-RA, Spc25, spd-2, spdi, SpdS, Spec2, spel1, spen, Spf30, Spf45, spg, SPH93, spi, spict, spidey, spin, spir, spirit, Sply,
Spn, spn-A, spn-E, spn-F, Spn-RA, Spn27A, Spn28Db, Spn42Da, Spn42Db, Spn42Dc, Spn55B, Spn77Bb, Spn88Ea, Spn88Eb, SPoCk, SPoCk-RC, spoon, Spp, SppL, Spps, Spred, spri, sprt, Sps1, Sps2,
Spt, Spt-I, Spt20, Spt3, spt4, Spt5, Spt6, Spt7, Spx, spz, sqd, sqh, Sqor, squ, sqz, sr, sra, Sras, Src42A, Src64B, SREBP, Srg3, srl, Srlp, srp,
Srp14, Srp14-RB, Srp19, Srp54k, Srp9, SRPK, SRPK-RA, SRPK-RB, SRPK-RC, SrpRbeta, Srrm1, Srrm234, srw, Sry-alpha, Sry-beta, Sry-delta, ss, Ssadh, Ssb-c31a, Ssdp, Ssdp-RB, Sse, ssh, Ssl1, ssp,
ssp2, ssp3, SsRbeta, Ssrp, sstn, Ssu72, ssx, sta, stac, stai, stai-RB, Stam, Start1, stas, Stat92E, stau, stc, stck, ste24a, step, stg, sti, stil, Stim, Sting,
Stip1, stj, stj-RB, stl, Stlk, stmA, Stoml2, strat, Strica, Strip, Strump, Stt3A, Stt3B, STUB1, stv, stwl, stx, sty, Su(dx), su(f), Su(fu), Su(H), su(Hw), Su(P), su(r),
su(sable), Su(Tpl), Su(var)2-10, Su(var)2-10-RG, Su(var)2-10-RI, Su(var)2-HP2, Su(var)205, Su(var)3-3, Su(var)3-7, Su(var)3-9, su(w[a]), Su(z)12, Su(z)2, sub, subdued, Sucb-RA, sug, Sulf1, Sumo, sun, superdeath, Sur-8, Surf4, Surf6, sut1,
SuUR, Suv3, Svil, Svip, svp, svr, sw, swa, swi2, Swim, SWIP, Swip-1, swm, Swt1, sxc, Sxl, Syb, syd, Syn1, Syn2, Syn2-RE, Synd, syndapin, Syngr, Synj,
Syp, Sys1, Syt14, Syx13, Syx16, Syx17, Syx18, Syx1A, Syx5, Syx6, Syx7, t, T48, Tab2, tacc, tacc-RA, tacc-RE, Taf1, Taf10, Taf10b, Taf11, Taf12, Taf13, TAF1B, TAF1C-like,
Taf2, Taf3, Taf4, Taf5, Taf7, Taf8, Taf9, tai, tai-RA, Tailor, Tak1, tal-1A, tal-2A, tal-3A, tal-AA, Taldo, tamo, Tango1, Tango11, Tango14, Tango2, Tango5, Tango6, Tango9, tant,
Tao, Tap42, tapas, Tapdelta, tara, Targ1, Targ2, Targ3, Tasp1, tau, tay, Taz, Tbc1d15-17, Tbc1d22, TBC1D5, Tbc1d8-9, Tbca, Tbcb, Tbcc, Tbcd, Tbce, Tbh, Tbp, TBPH, Tcs3,
Tcs5, Tcs6, Tctp, Tdg, Tdrd3, tea, tef, tefu, Teh1, tei, tej, Tektin-C, Ten-a, Ten-m, Tep2, Tep3, Tep4, TepIV-RA, TER94, Tes, Tet, tex, tey, TFAM, Tfb1,
Tfb4, Tfb5, TfIIA-L, TfIIA-S, TfIIB, TfIIEalpha, TfIIEbeta, TfIIFalpha, TfIIFbeta, TfIIS, Tg, Tgi, tgo, Tgs1, Tgt, TH1, Thd1-RA, tHMG1, tHMG2, tho2, thoc5, thoc7, Thor, thr, ThrRS,
ths, ths-RA, Tif-IA, Tig, Tim10, Tim17b, Tim17b1, Tim22, Tim23, Tim8, Tim9a, timeout, tin, Tina-1, tinc, tio, Tip60, Tis11, tko, tkv, tkv-RA, tkv-RC, Tl, Tlk, tlk-RC,
Tm1, TM9SF2, TM9SF3, TM9SF4, Tmem18, Tmem214, TMEM216, Tmem63, Tmep, Tmf, Tmhs, tmod, tmod-RA, tmod-RC, TMS1-RA, Tmtc3, Tmx3, tna, tna-RB, Tnks, Tnpo, Tnpo-SR, Tob, toc, toc-RF,
tok, Toll-7, Tollo, Tom20, Tom40, Tom7, Tom70, Tomosyn, Top1, Top2, Top3beta, mTor, Torsin, tos, tou, tow, toy, TP53INP, Tpc1, Tpi, TpnC73F, TppII, Tpr2, Tpst, Tpt,
tra, tra2, Traf4, Traf6, tral, TRAM, Trap1, Trax, Trax-RB, trbd, trbl, trc, Trc8, Tre1, Treh, trem, Tret1-1, Trf, Trf2, Trf4-1, trh, Trim9, trio, trio-RA, trio-RE,
Trissin, Trl, trmt10a, trmt44, Trmt61, trol, Trp1, Trp1-RB, Trpgamma, Trpm, TrpRS, TrpRS-m, trr, Trs20, Trs31, trsn, trus, trx, Trx2, Trxr1, TrxT, Try29F, Ts, Tsc1, Tsen15,
Tsen2, Tsen34, Tsf2, Tsf3, tsh, Tsp, Tsp26A, Tsp39D, Tsp3A, Tsp42Ed, Tsp42Ee, Tsp42Eg, Tsp42Ej, Tsp42El, Tsp66E, Tsp86D, Tsp96F, Tspo, tsr, Tsr1, tsu, Ttc19, Ttc7, Ttd14, tth,
Tti1, ttk, TTLL12, TTLL15, TTLL4A, TTLL5, ttm50, ttv, tty, tub, tud, Tudor-SN, tum, tun, tup, Tusp, Tusp-RC, tweek, twi, twin, twit, twr, tws, twz, tx,
Txl, tyf, tyn, TyrRS, TyrRS-m, tzn, U2A, U2af38, U2af50, U3-55K, U4-U6-60K, Uba1, Uba2, Uba3, Uba5, Ubc10, Ubc2, Ubc4, Ubc6, Ubc7, UbcE2H, UbcE2M, Ube3a, Ube4B, Ubi-p5E,
Ubi-p63E, ubl, UBL3, Ublcp1, Ubqn, Ubr1, Ubr3, Uch, Uch-L5, Uck, Ucp4A, udd, Uev1A, Ufc1, Ufd1, Ufd4, Ufl1, Ufsp1, Ugalt, UGP, UGP-RE, Ugt302C1, Ugt316A1, Ugt35A1, Ugt35C1,
Ugt36D1, Ugt37C2, Ugt37D1, Ugt49B1, Ugt50B3, Ugt86Dd-RB, UK114, Ulp1, unc, unc-104, Unc-115a, unc-119, unc-13, unc-13-RB, unc-13-RC, unc-4, unc-45, unc-5, Unc-76, uncNacbeta, und, unk, uno, Unr, upd2,
upd3, Upf1, Upf2, upSET, UQCR-11, UQCR-14, UQCR-6.4, UQCR-C1, UQCR-C2, UQCR-Q, uri, Uros1, Use1, Usf, Usf-RB, ush, usp, Usp1, Usp10, Usp12-46, Usp14, Usp15-31, Usp16-45, Usp2, Usp30,
Usp32, Usp39, Usp47, Usp5, Usp7, Utx, Uvrag, Uxs, Uxt, uzip, ValRS, Vamp7, Vang, vap, Vap33, vari, vari-RB, vas, Vav, velo, Veneno, ver, vers, vfl-RB, vg,
Vha100-1, Vha100-2, Vha13, Vha14-1, Vha16-1, Vha16-5, Vha26, Vha36-1, Vha44, Vha55, Vha68-1, Vha68-2, VhaAC39-1, VhaAC45, VhaM9.7-a, VhaM9.7-c, VhaPPA1-1, VhaSFD, Vhl, viaf, vib, vig, vig2, vih, vimar,
Vinc, vir, vir-1, vis, vkg, vkg-RA, vlc, vls, Vm32E, Vml, vn, Vps11, Vps13, Vps13B, Vps13D, Vps16A, Vps16B, Vps2, Vps20, Vps20-RA, Vps24, Vps28, Vps29, Vps33B, Vps35,
Vps36, Vps37B, Vps39, Vps4, Vps45, Vps50, Vps52, Vps60, Vps8, vret, vri, Vrp1, Vrp1-RE, vsg, Vsp37A, Vsx1, Vsx2, Vta1, vtd, vtd-RA, Vti1a, Vti1b, vvl, wac, wake,
wal, wap, wapl, WASp, waw, wb, wb-RB, Wbp2, wcd, wcy, wda, wdb, wde, Wdfy2, wdn, wdp, Wdr24, Wdr33, Wdr62, WDR79, Wdr81, Wdr82, Wdr92, wds, wech,
Wee1, wek, wg, wge, wgn, whd, wit, wkd, wls, wmd, Wnk, Wnt5, woc, woc-RB, wol, wrd, wrm2, WRNexo, Wsck, wts, wuho, wun, wun2, wus, X11L,
x16, Xbp1, xit, xmas, XNP, Xpac, Xpc, Xpd, Xpd-RA, XRCC1, Xrcc2, Xrp1, yata, yellow-c, yellow-f2, yem, Yeti, Yif1, Yip1d1, yip2, yki, Ykt6, YL-1, YME1L, Ype,
yps, yrt, Ythdc1, Ythdf, ytr, yuri, z, Z600, Zaf1, ZAP3, ZC3H3, Zcchc7, zda, Zdhhc8, zetaCOP, zetaCOP-RA, zf30C, zfh1, zfh2, Zfrp8, Zfrp8-RA, Zif, zip, Zip102B, Zip48C,
Zip88E, Zip99C, ZIPIC, Zir, Ziz, zld, Zmynd8, Zn72D, ZnT41F, ZnT49B, ZnT63C, ZnT77C, ZnT86D, zpg, Zpr1, zuc, Zw, Zw10, Zwilch, Zyx
